lipid modification (GO:0030258)
Caenorhabditis elegans, WormEnrichr library GO Biological Process AutoRIF

Set type: genes linked to the term through PubMed papers that mention both

Genes (25):
- aex-6 (small monomeric GTPase)
- age-1 (Phosphatidylinositol 3-kinase age-1)
- alfa-1 (ALS/FTD Associated gene homolog)
- atfs-1 (Stress activated transcription factor atfs-1)
- atgl-1 (PNPLA domain-containing protein;Patatin-like phospholipase domain-containing protein atgl-1)
- ced-4 (Cell death protein 4)
- daf-12 (Nuclear hormone receptor HR3;Nuclear hormone receptor family member daf-12)
- daf-16 (Forkhead box protein O)
- erm-1 (Moesin/ezrin/radixin homolog 1)
- fat-5 (Delta(9)-fatty-acid desaturase fat-5)
- fat-6 (Delta(9)-fatty-acid desaturase fat-6)
- fat-7 (Delta(9)-fatty-acid desaturase fat-7)
- ilys-3 (Invertebrate-type lysozyme 3)
- ins-7 (Insulin-like peptide 7;putative insulin-like peptide beta-type 4)
- K07C5.2 (NADP-dependent oxidoreductase domain-containing protein)
- kin-1 (cAMP-dependent protein kinase catalytic subunit)
- nduf-7 (putative NADH dehydrogenase)
- nhr-25 (Nuclear hormone receptor family member nhr-25)
- par-5 (14-3-3 domain-containing protein;14-3-3-like protein 1)
- piga-1 (PIGA GPI anchor biosynthesis domain-containing protein)
- pigv-1 (GPI mannosyltransferase pigv-1)
- pmk-1 (Mitogen-activated protein kinase pmk-1)
- rab-3 (Ras-related protein Rab-3)
- rep-1 (Rab proteins geranylgeranyltransferase component A 1)
- tol-1 (TIR domain-containing protein)
